Organism: Macaca mulatta
Source: Gene Ontology annotations
Aspect: biological process
Evidence codes: IEA electronic annotation

Genes annotated directly (1):
- GZMK (granzyme K): involved in, IEA

GO term: opsonization
The process in which a microorganism (or other particulate material) is rendered more susceptible to phagocytosis by coating with an opsonin, a blood serum protein such as a complement component or antibody.
Identifier: GO:0008228
Parent terms: is a immune effector process
Regulates: positively regulates phagocytosis, recognition
